GOBP_CARBOHYDRATE_CATABOLIC_PROCESS
Homo sapiens, MSigDB 2026.2.Hs, GO biological process

carbohydrate catabolic process

Exact source: GO:0016052

Members (159):
ACTN3, ADCY10, ADPGK, AGL, AKR1E2, ALDOA, ALDOB, ALDOC, AMY2A, APP, ARL2, ARNT, ATG12, ATG2A, ATG2B, ATG3, BPGM, CBFA2T3, CTBS, DHDH, EIF6, ENO1, ENO2, ENO3, ENO4,
ENOSF1, EP300, FBP1, FLCN, FOXK1, FOXK2, FUT1, FUT2, FUT4, FUT5, FUT6, FUT7, FUT8, FUT9, GAA, GABARAPL1, GALE, GALK1, GALM, GALT, GAPDH, GAPDHS, GBA3, GCK, GCKR,
GIT1, GK, GK2, GK5, GLB1, GLB1L, GLB1L2, GLB1L3, GLYCTK, GPD2, GPI, HDAC4, HIF1A, HK1, HK2, HK3, HKDC1, HSD17B14, IFNG, IGF1, INS, INSR, JMJD8, LCT, LDHA,
LRP5, MAN2B2, MAN2C1, MANBA, MGAM, MGAM2, MLST8, MLXIPL, MPI, MTOR, NAGA, NCOR1, NEU1, NEU2, NEU3, NEU4, NUDT5, NUPR1, OGT, P2RX7, PFKFB1, PFKFB2, PFKFB3, PFKFB4, PFKL,
PFKM, PFKP, PGAM1, PGAM2, PGAM4, PGK1, PGK2, PGM1, PGM2, PHKA1, PHKB, PHKG1, PHKG2, PKLR, PKM, POFUT3, PPARA, PPP1CA, PPP1R3B, PPP2CA, PRKAA1, PRKAA2, PRKACA, PRKAG1, PRKAG2,
PRKAG3, PRXL2C, PSEN1, PYGB, PYGL, PYGM, RB1CC1, RBKS, RPTOR, SCARB2, SI, SIRT6, SLC2A6, SLC4A4, SORD, SRC, STBD1, STING1, TIGAR, TKFC, TKTL1, TP53, TPI1, TREH, TRIM63,
UCHL1, UCP2, WDR45, WDR45B, WIPI1, WIPI2, XYLB, ZBTB20, ZBTB7A
